Compounds and their targets, Probes & Drugs
Organism: Homo sapiens

ACETARSOL: LMNA (biochemical pActivity 5.25); TGR (biochemical pActivity 4.75); PHPT1 (biochemical pActivity 4.0)
PD225909: LMNA (biochemical pActivity 5.25); TP53 (biochemical pActivity 5.3)
PD227062: LMNA (biochemical pActivity 5.3)
PD233909: LMNA (biochemical pActivity 5.3)
WAY-629160: LMNA (biochemical pActivity 5.3); HSD17B10 (biochemical pActivity 4.9)
WAY-355166: LMNA (biochemical pActivity 5.3); NAMPT (biochemical pActivity 6.07)
PD227814: LMNA (biochemical pActivity 5.3); TP53 (biochemical pActivity 4.8)
ETEROBARB: LMNA (biochemical pActivity 5.35)
PD229720: LMNA (biochemical pActivity 5.35)
PD232516: LMNA (biochemical pActivity 5.35)
PD233109: LMNA (biochemical pActivity 5.35)
PD227383: LMNA (biochemical pActivity 5.35); FTL (biochemical pActivity 6.1)
Pregnanediol: LMNA (biochemical pActivity 5.35); GPBAR1 (cellular pActivity 6.07)
PD230484: LMNA (biochemical pActivity 5.35); RORC (biochemical pActivity 5.18); ALDH1A1 (biochemical pActivity 4.75)
WAY-636254: LMNA (biochemical pActivity 5.4)
WAY-326075: LMNA (biochemical pActivity 5.4)
PD227303: LMNA (biochemical pActivity 5.4)
PD227408: LMNA (biochemical pActivity 5.4)
PD229971: LMNA (biochemical pActivity 5.4)
PD232245: LMNA (biochemical pActivity 5.4)
CL-431817: LMNA (biochemical pActivity 5.4); ALDH1A1 (biochemical pActivity 4.4); AMPC (biochemical pActivity 4.95)
PD231262: LMNA (biochemical pActivity 5.4); MAPT (biochemical pActivity 4.7); NS1 (biochemical pActivity 4.55)
PD226296: LMNA (biochemical pActivity 5.4); RORC (biochemical pActivity 4.72)
PD229154: LMNA (biochemical pActivity 5.4); SMN1 (biochemical pActivity 7.6); HPGD (biochemical pActivity 4.65)
PD229433: LMNA (biochemical pActivity 5.45)
cyclopiazonic acid: LMNA (biochemical pActivity 5.45); KDM4E (biochemical pActivity 4.4)
BUFORMIN: LMNA (biochemical pActivity 5.5)
PD227304: LMNA (biochemical pActivity 5.5)
PD233084: LMNA (biochemical pActivity 5.5)
PD233656: LMNA (biochemical pActivity 5.5)
N-(3-Cyanophenyl)-2-phenylacetamide: LMNA (biochemical pActivity 5.5)
PD228338: LMNA (biochemical pActivity 5.5); MAPT (biochemical pActivity 4.5)
PD233445: LMNA (biochemical pActivity 5.55)
α-Guanidinoglutaric acid: LMNA (biochemical pActivity 5.55); PMP22 (biochemical pActivity 4.42); MAPT (biochemical pActivity 5.15)
PD228126: LMNA (biochemical pActivity 5.55); TGR (biochemical pActivity 4.4)
PD230070: LMNA (biochemical pActivity 5.55); THRB (biochemical pActivity 7.1)
PD229993: LMNA (biochemical pActivity 5.55); TP53 (biochemical pActivity 6.65); MAPT (biochemical pActivity 4.85)
TIOXIDAZOLE: LMNA (biochemical pActivity 5.6)
PD229125: LMNA (biochemical pActivity 5.6)
PROXYPHYLLINE: LMNA (biochemical pActivity 5.6); AMPC (biochemical pActivity 4.0)
